Organism: Drosophila melanogaster
Source: FlyBase phenotype annotations (phenotypic class, or the anatomical structure affected)

Genes whose perturbation gives this phenotype (1):
- LanA (Laminin A): LanA<9-32> (embryonic stage) PMID:7781902

Phenotype: muscle cell of abdominal 7 ventral oblique muscle 6
Any muscle cell (FBbt:00005074) that is part of some abdominal 7 ventral oblique muscle 6 (FBbt:00058735).
Identifier: FBbt:00000932
Synonyms: A7 VO6 cell
Parent terms: is a muscle cell of ventral oblique muscle 6; is a abdominal 7 ventral oblique muscle cell; part of abdominal 7 ventral oblique muscle 6
